Organism: Homo sapiens
Source: ChEA3 tissue library, urinary
Content: genes co-expressed with the factor in samples of this tissue

Co-expressed genes (300):
SLAMF9 RBMY2QP OR4A19P GAGE12C GAGE12D SSX4 SSX4B ADAM20P3 LUZP4 VN1R7P MRGPRX3 OR10AC1 IGHV1OR15-6 OR4N2 NOD2 NGB NF1P9 VCY VCY1B COX7B2 RP11-321E2.2 SPATA31B1P GAGE12H ZNF705G KIR2DL2
IL22RA2 TSPY9 RP11-566K19.11 RARRES2P6 DEFB4A RP11-688D15.2 AC010141.6 VCX3A AC015922.5 CCER1 GUCY2GP NBEAP1 NF1P6 BPIFB4 FCRL4 OR6C76 NF1P1 RP11-583F24.6 TSPY1 ADAM24P OR4C45 ALOXE3 TSPY2 OR5M7P MAGEA6
PRNT OR5F1 TP53TG3F RP11-59E19.3 CDC27P1 RP11-603B24.6 FMO10P KCNU1 RP5-998G20.1 RP11-362I1.2 OR4G1P OR6C74 LCE1D UBTFL2 RBM22P6 RP11-310K10.1 RP11-506B6.5 HSFY1P1 TRIM77 TAGLN2 TREML4 MRPL45P1 SPMIP7 RARRES2P9 AC130464.1
CNGA3 RP11-822E23.5 SPATA31D5P POM121L12 PABPC1P8 TRIM60P13 FRG1FP C2orf69P1 MGAT4D KIR2DS2 NOL8P1 SAGE2P AC092646.1 OR8L1P NLRP5 ZNF355P MAGEB4 RP11-313I2.7 RP11-80F22.8 SPO11 SPRR4 RBMY1A1 MIPEPP2 OR5M1 S100A7A
CLUHP4 TSPY4 RP11-497J7.1 OR5T2 EPGN TOPORSLP OR4F8P RP11-113D6.3 REXO1L1P TTC39CP1 OR4C7P RP11-25D10.2 GOLGA8G KRT9 NEK2P2 PITPNM3 IL38 PNPT1P2 SERPINB7 TECTB RP11-485B17.10 TSPY7P C2orf78 OR5D18 AC171558.3
FAM8A2P RPSAP59 E2F3 OR4G3P PAGE1 KRT16 ZP4 TOPAZ1 OR6C71P OR8V1P MAGEA3 CENPUP1 SALL4P2 IGSF9 FOXR2 SPATA31D1 SPATA31F1 PSG11 NLRP13 FTHL17 OR4R3P OR4A13P C2orf69P2 IL36G GLUD1P9
CTD-2007F2.1 KRT37 OR4C48P RPP40P1 PHACTR3 RP11-294C11.7 ACTL11P FAM197Y6 IL1A ROCK1P1 TRIM64B PSG7 NLRP4 OR8J1 ZAN RNF17 KCNQ3 LL0XNC01-177E8.2 RP11-404F10.5 AP000641.1 FAM166AP9 OPN1MW3 LCN8 IL20RB RP11-1325J9.1
RP11-810K23.10 ABCD1P2 RP11-204E4.4 RP11-471G13.5 OR4C11 RP11-536C10.10 CTD-2355J17.2 RARRES2P8 RP11-104C4.2 CDKN2B TGIF2LY RP11-294C11.3 AE000660.4 ZNF479 ANKRD30B CTC-344H19.6 AGGF1P6 OR5D17P OR6C3 RP11-323C15.1 RP11-228G3.1 RP11-344L13.1 OR4A44P OR51B2 RP11-48O20.5
RP1-232L22__A.1 OR5D13 RP11-1081L13.3 AC079355.1 OR5AP2 RP11-707M1.9 GU182351.11 KRT6A GTF2IP13 RP11-744K17.8 DNAH9 YWHAEP1 OR8U1 RP11-544M22.13 RP11-560A7.1 OR52S1P MCF2L2 CASP14 TRIM51EP OR4A17P LCE1A TSPY6P FOXD4L5 SCN10A SLC17A6
KRT14 OR5G3 FAM47C CSN1S2AP OR5L2 RP11-402K9.1 RP11-292I17.1 OR51A6P RBMY2TP MAS1LP2 WDR87 RP11-659P15.2 OR4C13 OR8K1 BPIFB3 RP11-358N4.5 OR51L1 MGAT4C RP11-471N19.1 PIRT TRPM1 HTN1 MRGPRX4 DNM1P34 USP17L6P
GRXCR1 AC103563.3 XKR9 OR11J2P OR5G5P TMEM196 AC144838.2 PRR20A PRR20B PRR20D PRR20E HNRNPDLP1 RBMXL3 RP1-272E8.2 HCN1 MMP20 TSPY14P USP17L14P AC144838.3 OR7A1P FRG2GP GRAMD4P3 NANOGP9 RARRES2P10 AC134915.1
OR10Z1 LDHAL6CP OTOG GAB4 OR4A43P SLC29A4P1 GOLGA6A HTN3 AL591704.7 RP11-294C11.10 OR10J1 RP1-13D10.5 EFCAB12 OR4C1P PHKBP1 RP11-432M8.5 ZNF101P1 PCDHA4 GAST DNAH11 GPR137C RP11-153I24.5 ABCC12 AGBL1 OR6C72P

Transcription factor: ZNF735 (zinc finger protein 735)
